Gene list: Infantile onset spinocerebellar ataxia
Species: Homo sapiens
Database: Enrichr library Rare Diseases AutoRIF ARCHS4 Predictions
Set type: genes associated with a disease
Resource: https://amp.pharm.mssm.edu/geneshot/

Genes (200):
GOT1 ITIH4 ALPK3 SCN4A SETD7 UGT1A4 LDHD PLG ITIH1 DPYS ORM2 SGCG LRRC39 MYBPC1 TRIM54 FGA CASQ1 PROB1 ORM1 RP5-966M1.6 ECPAS TXLNB ACTN2 CLUH FBXO40
ARHGAP35 C8B AMPD1 SYNPO NOP9 SNTA1 PERM1 HSPB8 HGFAC ACSM5 DAG1 C10orf71 JPH2 HYOU1 TMEM38A TCAP HPR RBM24 PHKA1 EEF1A2 MYO18A FITM1 OBSCN C8A ATP2A2
FTCD KNG1 SMCO1 CSRP3 CFHR3 ADSS1 MYOM2 TCEA3 HSD17B6 SLC22A1 C3P1 SLCO1B1 PYGM GBF1 HDLBP PGAM2 PPP1R3A FCN2 SLN SMPX SYPL2 UNC45B MYL3 AKR1C4 ACO2
GPT FYCO1 AC013461.1 HJV F12 MYOZ1 RPL3L CACNA1S MAP4 EIF3B NDUFS1 OGDH NFE2L1 STBD1 PACSIN3 SLC25A47 BLTP2 SLC25A4 PDIA4 PAH CPB2 ASB10 SRL FGL1 INPP5A
ENO3 HPD PFKM GYS2 MTND4P20 COX6A2 ANKRD23 CYP4A11 POLR1A TRDN LMOD2 CFHR2 MB ESRRA AFM PGM1 DCAF6 TAT ILRUN KLHL38 CKM MAT1A AKAP1 GAMT OSBP
GTF3C1 ALDH4A1 SMTNL2 APOA5 CORO6 EIF4G1 ADH1A C4BPA COQ8A UGT2B7 CMYA5 MYPN STYXL2 MYOM3 HAO2 HPN KCNJ12 MYADML2 ATP2A1 ZBTB47 MYH7 FGB SGCA SAA4 GCN1
USP13 CYP2C8 KIF1C UROC1 ALDOC RYR1 HHATL C6 DHRS7C SLC41A1 PPP1R3C ASB2 ANGPTL3 CKMT2 KLHL41 MTARC2 CYP2E1 DVL1 TSPAN9 COBL PFKFB1 PTPA TDO2 AGL PRPF8
CFHR5 SMYD1 MBL2 LRRC14B HUWE1 HRC NRAP MYOM1 SVIL C9 AGXT SMG5 CFHR4 TNNC1 PLGLB2 HPX HAO1 GOT2 MFN2 XIRP2 MYOT F9 PC PEBP4 CYP2C9
